Phenotype: Abnormality of the calcaneus
Species: Homo sapiens
Database: Human Phenotype Ontology gene annotations
Description: An abnormality of the calcaneus, also known as the heel bone, one of the or heel bone, one of the components of the tarsus of the foot which make up the heel.
Identifier: HP:0008364
Synonyms: Abnormal heel bone
Parent terms: is a Abnormality of the tarsal bones
Child terms with annotated genes: Calcaneovalgus deformity (13); Bipartite calcaneus (2); Equinus calcaneus (8); Delayed calcaneal ossification (1); Prominent calcaneus (11); Hypoplasia of the calcaneus (3)

Genes with this phenotype in their diseases (1):
- HDAC6 (histone deacetylase 6): X-linked dominant chondrodysplasia, Chassaing-Lacombe type (ORPHA:163966, frequent)

Further genes annotated to more specific terms (36):
ADAMTSL1, AEBP1, ATP6AP2, CCDC8, COL1A2, COL2A1, DLK1, DYM, ECEL1, EIF4A3, EZH2, FBN1, FLNA, FLNB, GFM2, GJB2, GJB6, HADHA, HADHB, HOXD10, ITPR1, LBR, MEG3, NALCN, OBSL1,
PHGDH, RAB33B, RBMX, RNU5B-1, RSPRY1, RTL1, SATB2, SYT1, TNNI2, TPM2, ZEB2
